Phenotype: increased osteocyte apoptosis
Species: Mus musculus
Database: Mouse Genome Informatics, Mammalian Phenotype annotations of single-gene genotypes
Description: increase in the number of osteocytes undergoing programmed cell death
Identifier: MP:0030479
Parent terms: is a increased osteoblast apoptosis; is a abnormal osteocyte apoptosis

Genes whose perturbation gives this phenotype (4):
- Col1a1 (collagen, type I, alpha 1): Col1a1<tm1Jae>/Col1a1<tm1Jae> PMID:11032854
- Csf1 (colony stimulating factor 1 (macrophage)): Csf1<tm1.2Sabw>/Csf1<tm1.2Sabw> PMID:21958845
- Pth (parathyroid hormone): Pth<tm1Dgo>/Pth<tm1Dgo> PMID:11994406
- Pthlh (parathyroid hormone-like peptide): Pthlh<tm1Hmk>/Pthlh<tm1Hmk> PMID:11994406
